# telomere organization (GO:0032200)

Organism: Drosophila melanogaster
Source: FlyEnrichr library GO Biological Process 2018
Set type: genes annotated to a Gene Ontology biological process

Genes (19):
cav, EndoGI, Hmr, Irbp, JIL-1, Ku80, Lhr, mei-41, mre11, Mt2, mus304, Nap1, nbs, rad50, Rif1, RPA1, Su(var)205, tefu, ver
